Organism: Homo sapiens
Source: Harmonizome dataset CCLE Cell Line Gene Mutation Profiles
Set type: cell line
Association: gene-cell line associations by mutation of gene in cell line
Measurement: gene mutation by hybrid capture sequencing

Genes (140):
- ABL2 (ABL proto-oncogene 2, non-receptor tyrosine kinase)
- ACACA (acetyl-CoA carboxylase alpha)
- ADAM17 (ADAM metallopeptidase domain 17)
- ADAM28 (ADAM metallopeptidase domain 28)
- ADCK2 (aarF domain containing kinase 2)
- ADGRG4 (adhesion G protein-coupled receptor G4)
- AKAP12 (A-kinase anchoring protein 12)
- ALPK1 (alpha kinase 1)
- ALPK2 (alpha kinase 2)
- AR (androgen receptor)
- ARHGAP29 (Rho GTPase activating protein 29)
- ARHGEF12 (Rho guanine nucleotide exchange factor 12)
- ARHGEF7 (Rho guanine nucleotide exchange factor 7)
- ARID1A (AT-rich interaction domain 1A)
- ASPH (aspartate beta-hydroxylase)
- BAK1 (BCL2 antagonist/killer 1)
- BCL3 (BCL3 transcription coactivator)
- BCL6 (BCL6 transcription repressor)
- BMP4 (bone morphogenetic protein 4)
- BRDT (bromodomain testis associated)
- C11orf65 (chromosome 11 open reading frame 65)
- CACNB2 (calcium voltage-gated channel auxiliary subunit beta 2)
- CARD10 (caspase recruitment domain family member 10)
- CASP3 (caspase 3)
- CASP8 (caspase 8)
- CCR6 (C-C motif chemokine receptor 6)
- CD40 (CD40 molecule)
- CDC7 (cell division cycle 7)
- CDKL4 (cyclin dependent kinase like 4)
- CDKN2B (cyclin dependent kinase inhibitor 2B)
- CEP43 (centrosomal protein 43)
- CHD1 (chromodomain helicase DNA binding protein 1)
- CHRNA5 (cholinergic receptor nicotinic alpha 5 subunit)
- CLTCL1 (clathrin heavy chain like 1)
- CNTN1 (contactin 1)
- CNTN6 (contactin 6)
- COL14A1 (collagen type XIV alpha 1 chain)
- COL18A1 (collagen type XVIII alpha 1 chain)
- COQ8A (coenzyme Q8A)
- CSNK1A1L (casein kinase 1 alpha 1 like)
- CTBP1 (C-terminal binding protein 1)
- CTBP2 (C-terminal binding protein 2)
- CXCL12 (C-X-C motif chemokine ligand 12)
- CYP1A2 (cytochrome P450 family 1 subfamily A member 2)
- DCLK3 (doublecortin like kinase 3)
- DDR2 (discoidin domain receptor tyrosine kinase 2)
- DDX10 (DEAD-box helicase 10)
- DNAH8 (dynein axonemal heavy chain 8)
- EDN1 (endothelin 1)
- EPHA6 (EPH receptor A6)
- EPHA8 (EPH receptor A8)
- EPHB6 (EPH receptor B6)
- ERCC6 (ERCC excision repair 6, chromatin remodeling factor)
- ETV1 (ETS variant transcription factor 1)
- FAS (Fas cell surface death receptor)
- FBN2 (fibrillin 2)
- FGF20 (fibroblast growth factor 20)
- FGFR3 (fibroblast growth factor receptor 3)
- FGFR4 (fibroblast growth factor receptor 4)
- FLI1 (Fli-1 proto-oncogene, ETS transcription factor)
- FLT1 (fms related receptor tyrosine kinase 1)
- FLT4 (fms related receptor tyrosine kinase 4)
- FMN2 (formin 2)
- FOXP1 (forkhead box P1)
- GHR (growth hormone receptor)
- GRB2 (growth factor receptor bound protein 2)
- GRIA3 (glutamate ionotropic receptor AMPA type subunit 3)
- GTSE1 (G2 and S-phase expressed 1)
- GUCY2C (guanylate cyclase 2C)
- HASPIN (histone H3 associated protein kinase)
- HDAC2 (histone deacetylase 2)
- HNRNPH1 (heterogeneous nuclear ribonucleoprotein H1)
- IKBKB (inhibitor of nuclear factor kappa B kinase subunit beta)
- IKZF1 (IKAROS family zinc finger 1)
- ITPR1 (inositol 1,4,5-trisphosphate receptor type 1)
- ITPR2 (inositol 1,4,5-trisphosphate receptor type 2)
- KALRN (kalirin RhoGEF kinase)
- KAT6B (lysine acetyltransferase 6B)
- KLK7 (kallikrein related peptidase 7)
- KMT2A (lysine methyltransferase 2A)
- KMT2C (lysine methyltransferase 2C)
- KNL1 (kinetochore scaffold 1)
- KTN1 (kinectin 1)
- LRP1B (LDL receptor related protein 1B)
- MAP3K14 (mitogen-activated protein kinase kinase kinase 14)
- MAPK10 (mitogen-activated protein kinase 10)
- MAPK14 (mitogen-activated protein kinase 14)
- MCL1 (MCL1 apoptosis regulator, BCL2 family member)
- MCM3AP-AS1 (MCM3AP antisense RNA 1)
- MSH5 (mutS homolog 5)
- MYC (MYC proto-oncogene, bHLH transcription factor)
- MYLK (myosin light chain kinase)
- MYLK3 (myosin light chain kinase 3)
- MYO3A (myosin IIIA)
- NCAM1 (neural cell adhesion molecule 1)
- NCOA3 (nuclear receptor coactivator 3)
- NEK3 (NIMA related kinase 3)
- NFKB1 (nuclear factor kappa B subunit 1)
- NGF (nerve growth factor)
- NLK (nemo like kinase)
- NLRP3 (NLR family pyrin domain containing 3)
- NOTCH4 (notch receptor 4)
- NPR1 (natriuretic peptide receptor 1)
- NR1H2 (nuclear receptor subfamily 1 group H member 2)
- NR3C1 (nuclear receptor subfamily 3 group C member 1)
- PABPN1 (poly(A) binding protein nuclear 1)
- PARP1 (poly(ADP-ribose) polymerase 1)
- PAX3 (paired box 3)
- PIK3R1 (phosphoinositide-3-kinase regulatory subunit 1)
- PLK2 (polo like kinase 2)
- PPARA (peroxisome proliferator activated receptor alpha)
- PPM1E (protein phosphatase, Mg2+/Mn2+ dependent 1E)
- PRKCA (protein kinase C alpha)
- PRKCI (protein kinase C iota)
- PRKDC (protein kinase, DNA-activated, catalytic subunit)
- PSMA4 (proteasome 20S subunit alpha 4)
- RAPGEF2 (Rap guanine nucleotide exchange factor 2)
- RECQL4 (RecQ like helicase 4)
- REM1 (RRAD and GEM like GTPase 1)
- RGL4 (ral guanine nucleotide dissociation stimulator like 4)
- RPS6KB1 (ribosomal protein S6 kinase B1)
- SEPTIN5 (septin 5)
- SEPTIN9 (septin 9)
- SOS1 (SOS Ras/Rac guanine nucleotide exchange factor 1)
- SPEG (striated muscle enriched protein kinase)
- STK31 (serine/threonine kinase 31)
- SULF2 (sulfatase 2)
- TFPT (TCF3 fusion partner)
- TFRC (transferrin receptor)
- TNRC6B (trinucleotide repeat containing adaptor 6B)
- TP53 (tumor protein p53)
- TP53BP1 (tumor protein p53 binding protein 1)
- TSSK2 (testis specific serine kinase 2)
- TSSK6 (testis specific serine kinase 6)
- TTN (titin)
- UBE3B (ubiquitin protein ligase E3B)
- VEGFC (vascular endothelial growth factor C)
- VPS13B (vacuolar protein sorting 13 homolog B)
- WLS (Wnt ligand secretion mediator)
- ZNF423 (zinc finger protein 423)

Set: EB2
disease: Burkitts lymphoma (B lymphocyte primary) (Cell Line Ontology, CLO_0002873)
